Gene group: Slc29 family of equilibrative nucleoside transporters (SLC29)
Species: Drosophila melanogaster
Database: FlyBase gene groups
Identifier: FBgg0000674
Parent terms: subgroup of Transmembrane carrier proteins (SLC)

Members (3):
- Ent1 (Equilibrative nucleoside transporter 1)
- Ent2 (Equilibrative nucleoside transporter 2)
- Ent3 (Equilibrative nucleoside transporter 3)
